# DAYTIME SLEEP PHENOTYPES

Organism: Homo sapiens
Source: Enrichr library GWAS Catalog 2025
Set type: genes mapped to variants associated with a trait
Resource: https://www.ebi.ac.uk/gwas

Genes (169):
ACADM, ADTRP, AIG1, AMZ1, ARHGAP22, ASB17, B3GAT2, BLM, BRWD1, C1GALT1, CANX, CAPS2, CAPZA3, CARD11, CATSPERB, CBY3, CCDC88C, CCR8, CDC40, CDC42, CDH13, CEP135, CFAP20DC, CHML, CHST15,
CHURC1, CHURC1-FNTB, CNTN4, COL21A1, COL28A1, CPNE9, CPPED1, CPXM2, CRTC3, CSRNP1, CX3CR1, CYFIP2, DDO, DPP10, DST, DYRK2, EGLN3, EIF4E, ELOVL4, ELOVL5, EPHB1, ERC2, EXOC1, FAM13C, FASLG,
FES, FH, FOXC1, FOXF2, FOXQ1, FRMPD2, FURIN, FYB1, GARIN3, GCLC, GLIPR1, GLIPR1L2, GMDS, GNA12, GPR68, GPX5, GPX6, GRM7, HHIP, HIBCH, HIVEP2, HNMT, HNRNPH1, HS3ST1, INPP1,
ISM1, ITK, KIF26B, KLHL31, KMO, KRR1, L3MBTL1, LHFPL4, LRRK2, LYPD6, MAPK8, MC4R, METTL24, MFSD6, MMADHC, MSH4, MSTN, MTMR14, MUC19, NAB1, NEMP2, NHLRC3, NMU, NUDCD1, OPN3,
OR12D2, OR12D3, OR2B3, OR2J1, OR2J2, OR2J3, OR5V1, OSMR, PDCL2, PHYHIPL, PIGC, PLCB1, PLCB4, PLCZ1, PLEKHA5, PLEKHG3, PPP2CB, PPP4R3A, PROSER1, PSMG1, PTPRG, PURG, QRSL1, RABGGTB, RAD1,
RAI14, RBM19, RICTOR, RTN4IP1, RUFY1, SACK1B, SCAND3, SGCD, SGK2, SHISA6, SLC10A1, SLC22A16, SLC2A13, SLC8A3, SMAP1, SMOC1, SNX29, SPTB, SPTLC3, SRSF6, STAB2, STOML3, SUCO, TASP1, TEX15,
THSD7B, TMEM170B, TRHR, TRIM27, TSPAN5, TTC23L, TTK, TTYH3, WNT4, WRN, WWOX, XIRP1, ZIC1, ZNF311, ZNF385D, ZNF555, ZNF556, ZNF57, ZNF77
